Organism: Homo sapiens
Source: Enrichr library PFOCR Pathways 2023
Set type: genes read from a pathway figure of a published paper
Resource: https://pfocr.wikipathways.org/

Genes (29):
- AURKA (aurora kinase A)
- BRCA1 (BRCA1 DNA repair associated)
- BRCA2 (BRCA2 DNA repair associated)
- BRIP1 (BRCA1 interacting DNA helicase 1)
- CCNA2 (cyclin A2)
- CCNE1 (cyclin E1)
- CDK2 (cyclin dependent kinase 2)
- CDKN1A (cyclin dependent kinase inhibitor 1A)
- CIP2A (cellular inhibitor of PP2A)
- E2F1 (E2F transcription factor 1)
- ESPL1 (extra spindle pole bodies like 1, separase)
- EXO1 (exonuclease 1)
- EZH2 (enhancer of zeste 2 polycomb repressive complex 2 subunit)
- FOXM1 (forkhead box M1)
- GSK3B (glycogen synthase kinase 3 beta)
- MASTL (microtubule associated serine/threonine kinase like)
- MRE11 (MRE11 double strand break repair nuclease)
- PIK3CA (phosphatidylinositol-4,5-bisphosphate 3-kinase catalytic subunit alpha)
- PIK3IP1 (phosphoinositide-3-kinase interacting protein 1)
- PIK3R1 (phosphoinositide-3-kinase regulatory subunit 1)
- PLK1 (polo like kinase 1)
- PTEN (phosphatase and tensin homolog)
- RAD50 (RAD50 double strand break repair protein)
- RAD51 (RAD51 recombinase)
- SKP2 (S-phase kinase associated protein 2)
- TP53 (tumor protein p53)
- TP73 (tumor protein p73)
- TPX2 (TPX2 microtubule nucleation factor)
- TRP73

Gene list: PMC7840025 F1
Study: PMC7840025
